Organism: Caenorhabditis elegans
Source: WormEnrichr library GO Biological Process GeneRIF
Set type: genes linked to the term through PubMed papers that mention both

Genes (11):
- F43B10.1 (EF-hand domain-containing protein)
- gld-1 (Female germline-specific tumor suppressor gld-1)
- ngp-1 (Nucleolar GTP-binding protein 2)
- noah-2 (PAN domain protein)
- sel-12 (Presenilin sel-12)
- smg-1 (Serine/threonine-protein kinase smg-1)
- smg-2 (Regulator of nonsense transcripts 1)
- smg-5 (PIN domain-containing protein)
- smg-8 (Nonsense-mediated mRNA decay factor SMG8)
- smg-9 (Nonsense-mediated mRNA decay factor SMG9)
- spr-2 (Suppressor of presenilin-2)

Set: nuclear-transcribed mRNA catabolic process, nonsense-mediated decay (GO:0000184)
